Organism: Caenorhabditis elegans
Source: WormBase anatomy annotations

Genes expressed here (37):
- apx-1 (Anterior pharynx in excess protein 1;Delta-like protein;EGF-like domain-containing protein): WBPaper00002479
- cyb-3 (G2/mitotic-specific cyclin-B3): WBPaper00050960
- ftt-2 (14-3-3 domain-containing protein;14-3-3-like protein 2): WBPaper00002793
- gld-1 (Female germline-specific tumor suppressor gld-1): WBPaper00002610
- gpa-16 (Guanine nucleotide-binding protein alpha-16 subunit): WBPaper00005822; WBPaper00026807
- heri-1 (Chromo domain-containing protein): WBPaper00055642
- inx-3 (Innexin-3): WBPaper00005835
- klp-16 (Kinesin motor domain-containing protein): WBPaper00003965
- meg-1 (Protein meg-1): WBPaper00031440
- mes-1 (Protein mes-1): WBPaper00004323
- mes-3 (Polycomb protein mes-3): WBPaper00005019
- mex-1 (C3H1-type domain-containing protein): WBPaper00002661
- mex-3 (Growth-regulating factor;K Homology domain-containing protein): WBPaper00002572; WBPaper00002922
- mip-1 (HTH OST-type domain-containing protein): WBPaper00061596
- mip-2 (HTH OST-type domain-containing protein): WBPaper00061596
- mrg-1 (Mortality factor related protein 1): WBPaper00028985
- nhr-2 (Nuclear hormone receptor family member nhr-2): WBPaper00002779
- nos-3 (Nanos-type domain-containing protein): WBPaper00003692
- oma-1 (CCCH-type zinc finger protein oma-1): WBPaper00005930
- ooc-5 (Torsin-like protein): WBPaper00005005
- pal-1 (Homeobox protein pal-1): WBPaper00002573
- par-1 (Serine/threonine-protein kinase par-1): WBPaper00002189
- par-2 (RING-type domain-containing protein): WBPaper00002581
- par-6 (Partitioning defective protein 6): WBPaper00003385
- pie-1 (Pharynx and intestine in excess protein 1): WBPaper00002527; WBPaper00003175; WBPaper00004304
- plp-1 (Transcriptional activator plp-1): WBPaper00032400
- pos-1 (RNA-binding protein pos-1): WBPaper00003382
- scc-1 (Sister chromatid cohesion protein 1): WBPaper00005937
- skn-1 (BZIP domain-containing protein;Protein skinhead-1): WBPaper00001785
- sld-2 (Ribosome biogenesis protein NOP53): WBPaper00060777
- spn-4 (RRM domain-containing protein): WBPaper00005822
- sun-1 (Sun domain-containing protein 1): WBPaper00006526
- tres-1 (Treslin STD domain-containing protein): WBPaper00060777
- vha-6 (V-type proton ATPase 116 kDa subunit a 3): WBPaper00004842
- wago-4 (Argonaute protein wago-4): WBPaper00054525
- wrm-1 (Armadillo repeat-containing protein wrm-1): WBPaper00026736
- znfx-1 (NFX1-type zinc finger-containing protein 1 homolog): WBPaper00054525

Genes expressed here: enriched, WBPaper00041506 (16):
ndfl-4, baz-2, lin-36, F40G12.11, ehbp-1, ape-1, immt-1, gcn-2, cox-11, lem-3, sep-1, F52B5.2, pac-1, ZK688.5, F14H3.6, trmt-6

Structure: Psub2
embryonic founder cell
Identifier: WBbt:0006873
Parent terms: is a germline blastomere
